Set: Agep
Species: Homo sapiens
Database: Harmonizome dataset DisGeNET Gene-Disease Associations
Link: https://www.disgenet.org/browser/0/1/0/C0863129
Set type: disease
Association: gene-disease associations curated from genetic association studies
Measurement: genetic association by data aggregation from genome-wide association and other genetic association studies

Genes (9):
ALB, CARD14, CSF2, CXCL8, IL17A, IL1A, IL1B, IL36RN, TNF
